Organism: Homo sapiens
Source: Probes & Drugs

Targets (6):
- SCN10A (sodium voltage-gated channel alpha subunit 10): inhibitor; biochemical pActivity 5.32; cellular pActivity 5.32
- SCN2A (sodium voltage-gated channel alpha subunit 2): inhibitor; biochemical pActivity 6.22; cellular pActivity 6.22
- SCN5A (sodium voltage-gated channel alpha subunit 5): inhibitor; biochemical pActivity 7.08; cellular pActivity 7.08
- SCN7A (sodium voltage-gated channel alpha subunit 7): cellular pActivity 7.27
- SCN8A (sodium voltage-gated channel alpha subunit 8): inhibitor; biochemical pActivity 6.77; cellular pActivity 6.77
- SCN9A (sodium voltage-gated channel alpha subunit 9): inhibitor; biochemical pActivity 7.27; cellular pActivity 7.65

Compound: FUNAPIDE
